Organism: Homo sapiens
Source: Probes & Drugs

Targets (14):
- ADRA2A (adrenoceptor alpha 2A): cellular pActivity 6.2
- ADRB1 (adrenoceptor beta 1): cellular pActivity 5.42
- HTR1A (5-hydroxytryptamine receptor 1A): biochemical pActivity 6.28; cellular pActivity 5.5
- HTR1B (5-hydroxytryptamine receptor 1B): cellular pActivity 6.28
- HTR1D (5-hydroxytryptamine receptor 1D): cellular pActivity 5.72
- HTR1E (5-hydroxytryptamine receptor 1E): cellular pActivity 5.72
- HTR2A (5-hydroxytryptamine receptor 2A): cellular pActivity 7.64
- HTR2B (5-hydroxytryptamine receptor 2B): cellular pActivity 7.12
- HTR2C (5-hydroxytryptamine receptor 2C): cellular pActivity 6.88
- HTR6 (5-hydroxytryptamine receptor 6): cellular pActivity 6.04
- HTR7 (5-hydroxytryptamine receptor 7): cellular pActivity 6.99
- SLC6A2 (solute carrier family 6 member 2): biochemical pActivity 6.95
- SLC6A3 (solute carrier family 6 member 3): biochemical pActivity 7.11; cellular pActivity 5.96
- SLC6A4 (solute carrier family 6 member 4): biochemical pActivity 7.66; cellular pActivity 5.95

Compound: Indopan
